iron-responsive element binding
Drosophila melanogaster, Gene Ontology annotations

Binding to an iron-responsive element, a regulatory sequence found in the 5'- and 3'-untranslated regions of mRNAs encoding many iron-binding proteins.

Identifier: GO:0030350
Synonyms: IRE binding
Parent terms: is a mRNA binding
Aspect: molecular function
Evidence codes: IBA biological aspect of ancestor; IDA direct assay; IMP mutant phenotype

Genes annotated directly (1):
- Irp-1A (Iron regulatory protein 1A): enables, IDA PMID:16679315; IMP PMID:31784520; IBA

Shown not to apply (1):
- Irp-1B (Iron regulatory protein 1B): enables, IDA PMID:16679315
